DNA-binding transcription repressor activity, RNA polymerase II-specific
Danio rerio, Gene Ontology annotations

A DNA-binding transcription factor activity that represses or decreases the transcription of specific gene sets transcribed by RNA polymerase II.

Identifier: GO:0001227
Synonyms: RNA polymerase II transcription regulatory region sequence-specific DNA binding transcription factor activity involved in negative regulation of transcription; transcriptional repressor activity, RNA polymerase II transcription regulatory region sequence-specific DNA binding
Parent terms: is a DNA-binding transcription factor activity, RNA polymerase II-specific; is a DNA-binding transcription repressor activity
Aspect: molecular function
Evidence codes: IBA biological aspect of ancestor; IDA direct assay; IEA electronic annotation; IMP mutant phenotype; ISS sequence or structural similarity; TAS traceable author statement

Genes annotated directly (10):
- irf4a (interferon regulatory factor 4a): enables, IDA PMID:26300447
- rarab (retinoic acid receptor, alpha b): enables, IDA (part of negative regulation of transcription by RNA polymerase II; has input ripply3) PMID:31091225; IMP (part of negative regulation of transcription by RNA polymerase II; has input ripply3) PMID:31091225; TAS (part of negative regulation of transcription by RNA polymerase II; has input ripply3) PMID:31091225
- klf6a (KLF transcription factor 6a): enables, IDA PMID:26015096
- foxh1 (forkhead box H1): enables, IDA PMID:26618989
- irf2bp2b (interferon regulatory factor 2 binding protein 2b): enables, IDA (part of negative regulation of macrophage differentiation; has input spi1b) PMID:31123027; IMP (part of negative regulation of macrophage differentiation; has input spi1b) PMID:31123027
- klf3 (KLF transcription factor 3): enables, IDA PMID:26015096
- tcf21 (transcription factor 21): enables, ISS
- nr1d1 (nuclear receptor subfamily 1, group d, member 1): enables, IDA PMID:17496157; IMP PMID:17496157
- vrtn (vertebrae development associated): enables, IDA PMID:28928283
- purbb (purine-rich element binding protein Bb): enables, ISS

Genes annotated directly: enables, IEA (8):
prdm1c bcl6aa prdm1b cc2d1a znf281a cc2d1b prox1a znf281b

Genes annotated directly: enables, IBA (32):
- aebp1a (AE binding protein 1a)
- aebp1b (AE binding protein 1b)
- bcl6ab (BCL6A transcription repressor b)
- e4f1 (E4F transcription factor 1)
- foxp1b (forkhead box P1b)
- foxp4 (forkhead box P4)
- insm1a (INSM transcriptional repressor 1a)
- insm1b (INSM transcriptional repressor 1b)
- insm2 (INSM transcriptional repressor 2)
- kcnip3a (potassium voltage-gated channel interacting protein 3a)
- mynn (myoneurin)
- pparaa (peroxisome proliferator-activated receptor alpha a)
- pparda (peroxisome proliferator-activated receptor delta a)
- si:ch211-155e24.3 (si:ch211-155e24.3)
- si:ch73-299h12.6 (si:ch73-299h12.6)
- si:dkey-182i3.10 (si:dkey-182i3.10)
- si:dkeyp-2e4.2 (si:dkeyp-2e4.2)
- tgif2 (TGFB-induced factor homeobox 2)
- wu:fd12e08 (wu:fd12e08)
- zbtb10 (zinc finger and BTB domain containing 10)
- zbtb16a (zinc finger and BTB domain containing 16a)
- zbtb16b (zinc finger and BTB domain containing 16b)
- zbtb24 (zinc finger and BTB domain containing 24)
- zbtb2b (zinc finger and BTB domain containing 2b)
- zbtb34 (zinc finger and BTB domain containing 34)
- zbtb39 (zinc finger and BTB domain containing 39)
- zc3h4 (zinc finger CCCH-type containing 4)
- zc3h6 (zinc finger CCCH-type containing 6)
- zgpat (zinc finger, CCCH-type with G patch domain)
- znf1007 (zinc finger protein 1007)
- znf740a (zinc finger protein 740a)
- znfl2a (zinc finger-like gene 2a)
